Gene list: flashes
Species: Homo sapiens
Database: Harmonizome dataset GeneRIF Biological Term Annotations
Set type: biological term
Association: gene-biological term associations from literature-supported statements describing functions of genes
Measurement: association by literature curation

Genes (8):
- AHR (aryl hydrocarbon receptor)
- COMT (catechol-O-methyltransferase)
- CYP1A2 (cytochrome P450 family 1 subfamily A member 2)
- CYP1B1 (cytochrome P450 family 1 subfamily B member 1)
- CYP2D6 (cytochrome P450 family 2 subfamily D member 6 (gene/pseudogene))
- ESR2 (estrogen receptor 2)
- HIF1A (hypoxia inducible factor 1 subunit alpha)
- NOS3 (nitric oxide synthase 3)
